Organism: Homo sapiens
Source: Enrichr library PhenGenI Association 2021
Set type: genes mapped to variants associated with a trait
Resource: https://www.ncbi.nlm.nih.gov/gap/phegeni

Genes (48):
- ABCG2 (ATP binding cassette subfamily G member 2 (JR blood group))
- ATP7BP1 (ATPase copper transporting beta pseudogene 1)
- BOD1 (biorientation of chromosomes in cell division 1)
- CARMIL1 (capping protein regulator and myosin 1 linker 1)
- CD160 (CD160 molecule)
- COL22A1 (collagen type XXII alpha 1 chain)
- COX6A1P1 (COX6A1 pseudogene 1)
- CPEB2-DT (CPEB2 divergent transcript)
- CYB5AP5 (cytochrome b5 type A pseudogene 5)
- DEFB112 (defensin beta 112)
- DLG2 (discs large MAGUK scaffold protein 2)
- DTNA (dystrobrevin alpha)
- DYSF (dysferlin)
- FGF3 (fibroblast growth factor 3)
- FGF4 (fibroblast growth factor 4)
- GCKR (glucokinase regulator)
- KCNK9 (potassium two pore domain channel subfamily K member 9)
- LINC01581 (long independently transcribed non-coding RNA 1581)
- LOC100128993 (uncharacterized LOC100128993)
- LY86 (lymphocyte antigen 86)
- LY86-AS1 (LY86 antisense RNA 1)
- METTL8P1 (methyltransferase like 8 pseudogene 1)
- MICALL2 (MICAL like 2)
- MIR4470 (microRNA 4470)
- MIR8056 (microRNA 8056)
- MTND2P30 (MT-ND2 pseudogene 30)
- NID1 (nidogen 1)
- NKAIN3 (sodium/potassium transporting ATPase interacting 3)
- NOL4 (nucleolar protein 4)
- OR7K1P (olfactory receptor family 7 subfamily K member 1 pseudogene)
- PDZK1 (PDZ domain containing 1)
- PDZRN4 (PDZ domain containing ring finger 4)
- POLE (DNA polymerase epsilon, catalytic subunit)
- RERG-AS1 (RERG antisense RNA 1)
- RPS15P8 (ribosomal protein S15 pseudogene 8)
- RPS4XP18 (ribosomal protein S4X pseudogene 18)
- SLC17A1 (solute carrier family 17 member 1)
- SLC22A11 (solute carrier family 22 member 11)
- SLC22A12 (solute carrier family 22 member 12)
- SLC2A9 (solute carrier family 2 member 9)
- SPATA17 (spermatogenesis associated 17)
- STAC3 (SH3 and cysteine rich domain 3)
- TBX3 (T-box transcription factor 3)
- TFAP2D (transcription factor AP-2 delta)
- TMCO5A (transmembrane and coiled-coil domains 5A)
- UBA52P7 (ubiquitin A-52 residue ribosomal protein fusion product 1 pseudogene 7)
- UNCX (UNC homeobox)
- ZNHIT6 (zinc finger HIT-type containing 6)

Gene set: Overweight
